Organism: Homo sapiens
Source: Harmonizome dataset DisGeNET Gene-Disease Associations
Set type: disease
Association: gene-disease associations curated from genetic association studies
Measurement: genetic association by data aggregation from genome-wide association and other genetic association studies

Genes (36):
AGO2 CASP1 COL3A1 CXCL8 CXCR2 DCLRE1C FN1 GORASP1 HLA-DRB1 HMGB1 IFNG IL25 IL4 LAMA2 LEPR MAPK8 MEIS2 MEOX2 MMRN1 MYDGF NR2E1 PIK3CA PIK3CB PIK3CD PIK3CG
PITX2 RBM45 REG1A RELA SPP1 SYT1 TFAP2B TNF WNK1 ZC3H12A ZFPM2

Gene set: Amebiasis
A parasitic protozoa infectious disease that involves infection caused by the amoeba Entamoeba histolytica. Amebic invasion of the intestinal lining causes dysentery, colitis or diarrhea. The infection can also spread through the blood to the liver and, rarely, to the lungs, brain or other organs. (Human Disease Ontology, DOID_9181)
Link: https://www.disgenet.org/browser/0/1/0/C0002438
